superoxide dismutase copper chaperone activity
Macaca mulatta, Gene Ontology annotations

A copper chaperone activity that specifically delivers copper to the Cu-Zn superoxide dismutase, to activate superoxide dismutase activity.

Identifier: GO:0016532
Synonyms: superoxide dismutase copper carrier activity
Parent terms: is a copper chaperone activity
Aspect: molecular function
Evidence codes: IBA biological aspect of ancestor; IEA electronic annotation

Genes annotated directly (3):
- CCS (copper chaperone for superoxide dismutase): enables, IBA
- ATP7A (ATPase copper transporting alpha): enables, IEA
- PARK7 (Parkinsonism associated deglycase): enables, IEA
